VTA1
Homo sapiens, miEAA, miRTarBase mature

microRNAs (38):
- hsa-miR-1281
- hsa-miR-1343-3p
- hsa-miR-1976
- hsa-miR-199a-3p
- hsa-miR-199b-3p
- hsa-miR-222-5p
- hsa-miR-23a-5p
- hsa-miR-23b-5p
- hsa-miR-2682-3p
- hsa-miR-3129-5p
- hsa-miR-369-3p
- hsa-miR-374c-5p
- hsa-miR-3943
- hsa-miR-4279
- hsa-miR-4323
- hsa-miR-4485-5p
- hsa-miR-4707-3p
- hsa-miR-4722-3p
- hsa-miR-498-5p
- hsa-miR-5186
- hsa-miR-6515-3p
- hsa-miR-655-3p
- hsa-miR-660-3p
- hsa-miR-6727-3p
- hsa-miR-6742-3p
- hsa-miR-6747-3p
- hsa-miR-6769a-3p
- hsa-miR-6781-3p
- hsa-miR-6783-3p
- hsa-miR-6791-3p
- hsa-miR-6819-3p
- hsa-miR-6829-3p
- hsa-miR-6852-5p
- hsa-miR-6877-3p
- hsa-miR-7108-3p
- hsa-miR-877-3p
- hsa-miR-936
- hsa-miR-939-3p
